Organism: Homo sapiens
Source: miEAA, NPInter mature

microRNAs (6):
hsa-miR-367-3p, hsa-miR-363-5p, hsa-miR-92b-3p, hsa-miR-384, hsa-miR-25-3p, hsa-miR-92a-1-5p

microRNA set: RPL27AP
